Compounds and their targets, DGIdb
Organism: Homo sapiens

Darotropium + 642444: CHRM1 (TTD)
NEBRACETAM: CHRM1 (TTD)
FP-1097: CHRM1 (TTD); CHRM2 (TTD)
SMT-D002: CHRM1 (TTD); CHRM2 (TTD); CHRM3 (TTD)
BLARCAMESINE: CHRM1 (TTD); SIGMAR1 (agonist; GuideToPharmacology, TTD, TdgClinicalTrial); ERBB2 (TdgClinicalTrial)
MCD-386: CHRM1 (TTD, TdgClinicalTrial)
NGX267: CHRM1 (TdgClinicalTrial)
AC-42: CHRM1 (agonist, modulator; GuideToPharmacology)
CEVIMELINE HYDROCHLORIDE: CHRM1 (agonist; ChEMBL); CHRM3 (agonist; ChEMBL)
(-)-YM796: CHRM1 (agonist; GuideToPharmacology)
[11C]XANOMELINE: CHRM1 (agonist; GuideToPharmacology)
AZD6088: CHRM1 (agonist; GuideToPharmacology)
[11C]BUTYLTHIO-TZTP: CHRM1 (agonist; GuideToPharmacology)
(±)YM796: CHRM1 (agonist; GuideToPharmacology)
LY593093: CHRM1 (agonist; GuideToPharmacology)
BIPERIDEN HYDROCHLORIDE: CHRM1 (inhibitor; ChEMBL)
DIPHENIDOL HYDROCHLORIDE: CHRM1 (inhibitor; ChEMBL)
PROCYCLIDINE HYDROCHLORIDE: CHRM1 (inhibitor; ChEMBL)
TRIHEXYPHENIDYL HYDROCHLORIDE: CHRM1 (inhibitor; ChEMBL)
CYCRIMINE HYDROCHLORIDE: CHRM1 (inhibitor; ChEMBL)
BIPERIDEN LACTATE: CHRM1 (inhibitor; ChEMBL)
CLIDINIUM: CHRM1 (inhibitor; ChEMBL, TEND, TTD, TdgClinicalTrial); CHRM3 (inhibitor; ChEMBL, GuideToPharmacology); CHRM2 (inhibitor; GuideToPharmacology)
BODIPY-PIRENZEPINE: CHRM1 (inhibitor; GuideToPharmacology)
[3H]PIRENZEPINE: CHRM1 (inhibitor; GuideToPharmacology)
ALEXA-488-TELENZEPINE: CHRM1 (inhibitor; GuideToPharmacology); CHRM2 (inhibitor; GuideToPharmacology)
MUSCARINIC TOXIN 1: CHRM1 (inhibitor; GuideToPharmacology); CHRM4 (inhibitor; GuideToPharmacology)
MUSCARINIC TOXIN 2: CHRM1 (inhibitor; GuideToPharmacology); CHRM4 (inhibitor; GuideToPharmacology)
TRIHEXYPHENIDYL: CHRM1 (inhibitor; GuideToPharmacology, TEND, TTD, TdgClinicalTrial); ADRB3 (TTD); COMT (PharmGKB)
MK-7622: CHRM1 (modulator, positive modulator; ChEMBL, GuideToPharmacology)
T532: CHRM1 (modulator; GuideToPharmacology)
VU0090157: CHRM1 (modulator; GuideToPharmacology)
T440: CHRM1 (modulator; GuideToPharmacology)
BQCA: CHRM1 (modulator; GuideToPharmacology)
PF-06767832: CHRM1 (modulator; GuideToPharmacology)
T‐495: CHRM1 (modulator; GuideToPharmacology)
VU0486846: CHRM1 (modulator; GuideToPharmacology)
ML169: CHRM1 (modulator; GuideToPharmacology)
BENZOQUINAZOLINONE 12: CHRM1 (modulator; GuideToPharmacology)
VU0029767: CHRM1 (modulator; GuideToPharmacology)
TAK-071: CHRM1 (positive modulator; ChEMBL, TTD)
